MutLbeta complex binding
Rattus norvegicus, Gene Ontology annotations

Binding to a MutLbeta mismatch repair complex.

Identifier: GO:0032406
Parent terms: is a mismatch repair complex binding
Aspect: molecular function
Evidence codes: IEA electronic annotation; ISO sequence orthology

Genes annotated directly (2):
- Mcm8 (minichromosome maintenance 8 homologous recombination repair factor): enables, IEA; ISO
- Mcm9 (minichromosome maintenance 9 homologous recombination repair factor): enables, ISO

Shown not to apply (1):
- Mutyh (mutY DNA glycosylase): enables, ISO
